# regulation of cellular response to stress

Organism: Candida tropicalis MYA-3404
Source: Gene Ontology annotations
Aspect: biological process
Evidence codes: IEA electronic annotation

Any process that modulates the frequency, rate or extent of a cellular response to stress. Cellular response to stress is a change in state or activity of a cell (in terms of movement, secretion, enzyme production, gene expression, etc.) as a result of a stimulus indicating the organism is under stress. The stress is usually, but not necessarily, exogenous (e.g. temperature, humidity, ionizing radiation).

Genes annotated directly (1):
- CTRG_01589 (non-specific serine/threonine protein kinase): acts upstream of or within, IEA

Further genes annotated to more specific terms (8):
- CTRG_06132 (uncharacterized protein)
- ECM7 (Ecm7p)
- HAP2 (Hap2p)
- PTP3 (tyrosine protein phosphatase)
- SEF1 (Sef1p)
- SSK1 (mitogen-activated protein kinase kinase kinase)
- TRX1 (thioredoxin)
- YPD1 (Ypd1p)

Identifier: GO:0080135
Parent terms: is a regulation of cellular process; is a regulation of response to stress
Regulates: regulates cellular response to stress
Child terms with annotated genes: regulation of cellular response to oxidative stress (6); regulation of cellular response to iron ion starvation (1); regulation of DNA damage checkpoint (1)
